POTEF (Homo sapiens): relations recorded in curated interaction databases

POTEF interacts with A4GNT (IntAct/BioGRID) [PMID 26186194, 28514442, 33961781]; AAR2 (BioGRID) [PMID 33961781]; ABCA10 (BioGRID) [PMID 33961781]; ABITRAM (IntAct/BioGRID) [PMID 28514442, 33961781]; ACTBL2 (IntAct/BioGRID) [PMID 28514442, 33961781]; ACTC1 (BioGRID) [PMID 30890647]; ACTR2 (BioGRID) [PMID 28775156]; ADA (IntAct/BioGRID) [PMID 26186194, 28514442, 33961781]; ADAR (BioGRID) [PMID 32433965]; ADARB1 (BioGRID) [PMID 32433965]; ADGRE5 (IntAct/BioGRID) [PMID 28514442, 33961781]; ADH5 (BioGRID) [PMID 33961781]; ADRM1 (BioGRID) [PMID 33961781]; AGO2 (BioGRID) [PMID 33961781]; AHSG (IntAct/BioGRID) [PMID 26186194, 28514442, 33961781]; AKR1A1 (BioGRID) [PMID 33961781]; AKR1B10 (IntAct/BioGRID) [PMID 26186194, 28514442, 33961781]; ALG2 (BioGRID) [PMID 33961781]; ALPG (BioGRID) [PMID 33961781]; ALS2CL (BioGRID) [PMID 33961781]; ANGPT4 (BioGRID) [PMID 33961781]; ANTXR1 (IntAct/BioGRID) [PMID 26186194, 28514442, 33961781]; ARFGAP1 (IntAct/BioGRID) [PMID 28514442, 33961781]; ASB14 (IntAct/BioGRID) [PMID 28514442, 33961781]; ASPH (BioGRID) [PMID 33961781].
POTEF interacts with ATP6V1B1 (BioGRID) [PMID 33961781]; ATP6V1C2 (IntAct/BioGRID) [PMID 26186194, 28514442, 33961781]; ATP6V1G2 (BioGRID) [PMID 33961781]; ATPSCKMT (BioGRID) [PMID 33961781]; BCL2L14 (BioGRID) [PMID 33961781]; BNC1 (BioGRID) [PMID 33961781]; BPNT1 (BioGRID) [PMID 33961781]; BRICD5 (BioGRID) [PMID 33961781]; BTN2A1 (IntAct/BioGRID) [PMID 26186194, 28514442, 33961781]; BTNL2 (BioGRID) [PMID 33961781]; CACNG3 (IntAct/BioGRID) [PMID 26186194, 28514442, 33961781]; CAP2 (BioGRID) [PMID 33961781]; CATSPER4 (IntAct/BioGRID) [PMID 28514442, 33961781]; CCBE1 (BioGRID) [PMID 33961781]; CCNJ (IntAct/BioGRID) [PMID 28514442, 33961781]; CD48 (BioGRID) [PMID 33961781]; CD80 (BioGRID) [PMID 33961781]; CD93 (BioGRID) [PMID 33961781]; CELA3A (IntAct/BioGRID) [PMID 28514442, 33961781]; CEP15 (BioGRID) [PMID 33961781]; CER1 (IntAct/BioGRID) [PMID 26186194, 28514442, 33961781]; CFC1 (BioGRID) [PMID 33961781]; CFTR (IntAct) [PMID 31324722]; CHST7 (BioGRID) [PMID 33961781]; CNDP1 (IntAct/BioGRID) [PMID 26186194, 28514442, 33961781].
POTEF interacts with COLQ (BioGRID) [PMID 33961781]; COPS3 (BioGRID) [PMID 33961781]; CSNK1E (IntAct/BioGRID) [PMID 28514442, 33961781]; CTSK (BioGRID) [PMID 33961781]; CXorf38 (BioGRID) [PMID 33961781]; DMC1 (IntAct/BioGRID) [PMID 26186194, 28514442, 33961781]; DNAH12 (BioGRID) [PMID 28514442, 33961781]; DNAJB9 (BioGRID) [PMID 33961781]; DOC2B (BioGRID) [PMID 33961781]; DUSP22 (IntAct/BioGRID) [PMID 28514442, 33961781]; DYRK2 (BioGRID) [PMID 33961781]; EDN3 (BioGRID) [PMID 33961781]; EIF4E (BioGRID) [PMID 33961781]; EMC1 (BioGRID) [PMID 33961781]; EMID1 (BioGRID) [PMID 33961781]; ERBB3 (BioGRID) [PMID 24189400]; ERRFI1 (BioGRID) [PMID 24189400]; ESR2 (BioGRID) [PMID 29509190]; EWSR1 (BioGRID) [PMID 29884807]; FAM24B (BioGRID) [PMID 33961781]; FBXL16 (BioGRID) [PMID 33961781]; FCHO1 (BioGRID) [PMID 33961781]; FCN1 (IntAct/BioGRID) [PMID 26186194, 28514442, 33961781]; FOXF2 (BioGRID) [PMID 33961781]; FURIN (BioGRID) [PMID 33961781].
POTEF interacts with GALK2 (IntAct/BioGRID) [PMID 28514442, 33961781]; GAN (BioGRID) [PMID 26460568]; GC (IntAct/BioGRID) [PMID 28514442, 33961781]; GGT1 (BioGRID) [PMID 33961781]; GID8 (BioGRID) [PMID 33961781]; GLUL (BioGRID) [PMID 33961781]; GML (BioGRID) [PMID 33961781]; GNG8 (BioGRID) [PMID 33961781]; GPR88 (BioGRID) [PMID 33961781]; GSN (BioGRID) [PMID 33961781]; HACE1 (BioGRID) [PMID 33961781]; HADHB (BioGRID) [PMID 31536960]; HDAC6 (BioGRID) [PMID 35676659]; HDDC3 (BioGRID) [PMID 33961781]; HEXIM1 (BioGRID) [PMID 29845934]; HGFAC (BioGRID) [PMID 33961781]; HLA-DPA1 (IntAct/BioGRID) [PMID 28514442, 33961781]; HLA-DQB2 (IntAct/BioGRID) [PMID 28514442, 33961781]; HSD17B7P2 (BioGRID) [PMID 33961781]; HSFY1 (IntAct/BioGRID) [PMID 28514442, 33961781]; HSFY2 (IntAct/BioGRID) [PMID 28514442, 33961781]; HSPBP1 (BioGRID) [PMID 33961781]; IGF2 (BioGRID) [PMID 33961781]; IGLL5 (BioGRID) [PMID 33961781]; IKZF1 (BioGRID) [PMID 33961781].
POTEF interacts with IL17F (BioGRID) [PMID 33961781]; IL25 (BioGRID) [PMID 33961781]; IL5RA (BioGRID) [PMID 33961781]; INSL6 (IntAct/BioGRID) [PMID 28514442, 33961781]; KANSL3 (BioGRID) [PMID 33961781]; KDELR3 (BioGRID) [PMID 33961781]; LARP7 (BioGRID) [PMID 29845934]; LCN15 (IntAct/BioGRID) [PMID 28514442, 33961781]; LCN6 (BioGRID) [PMID 33961781]; LGR4 (BioGRID) [PMID 24639526]; LLCFC1 (BioGRID) [PMID 33961781]; LMX1B (IntAct/BioGRID) [PMID 26186194, 28514442, 33961781]; LPAR4 (IntAct/BioGRID) [PMID 28514442, 33961781]; LPGAT1 (IntAct/BioGRID) [PMID 26186194, 28514442, 33961781]; LRRC25 (BioGRID) [PMID 33961781]; LY6G5B (BioGRID) [PMID 33961781]; LYPD4 (BioGRID) [PMID 33961781]; LYZL2 (BioGRID) [PMID 33961781]; MAGEA10 (IntAct/BioGRID) [PMID 26186194, 28514442, 33961781]; MAGEL2 (BioGRID) [PMID 34265304]; MAPK13 (IntAct/BioGRID) [PMID 26186194, 28514442, 33961781]; MAPT (IntAct) [PMID 26269332]; MAS1 (IntAct/BioGRID) [PMID 28514442, 33961781]; MCOLN2 (BioGRID) [PMID 33961781]; MEPCE (BioGRID) [PMID 29845934].
POTEF interacts with MRPS31 (BioGRID) [PMID 33961781]; MTM1 (BioGRID) [PMID 33961781]; MTX1 (BioGRID) [PMID 31536960]; MYCBP (BioGRID) [PMID 33961781]; NAAA (BioGRID) [PMID 33961781]; NAT9 (BioGRID) [PMID 33961781]; NCR3 (BioGRID) [PMID 33961781]; NEK4 (IntAct/BioGRID) [PMID 25798074]; NEUROD4 (BioGRID) [PMID 33961781]; NEUROG1 (BioGRID) [PMID 33961781]; NMD3 (IntAct/BioGRID) [PMID 28514442, 33961781]; NMRAL1 (BioGRID) [PMID 31796584]; NUBP2 (BioGRID) [PMID 33961781]; NYX (BioGRID) [PMID 33961781]; OR13C3 (BioGRID) [PMID 33961781]; ORAI1 (BioGRID) [PMID 33961781]; OSGEP (BioGRID) [PMID 33961781]; P2RY10 (BioGRID) [PMID 33961781]; PBDC1 (BioGRID) [PMID 33961781]; PCDHB3 (BioGRID) [PMID 33961781]; PCNX1 (BioGRID) [PMID 33961781]; PDCL3 (BioGRID) [PMID 33961781]; PIGR (BioGRID) [PMID 34638806]; PIK3IP1 (BioGRID) [PMID 33961781]; PLAU (BioGRID) [PMID 33961781].
POTEF interacts with PLEKHA4 (BioGRID) [PMID 31091453]; PLXNC1 (BioGRID) [PMID 33961781]; POC1A (IntAct/BioGRID) [PMID 28514442]; POTEB3 (IntAct/BioGRID) [PMID 28514442]; POTEC (IntAct/BioGRID) [PMID 28514442, 33961781]; POTEG (BioGRID) [PMID 33961781]; PPIC (BioGRID) [PMID 33961781]; PPP2R5A (BioGRID) [PMID 33961781]; PROK2 (BioGRID) [PMID 33961781]; PRSS2 (BioGRID) [PMID 33961781]; PTP4A3 (BioGRID) [PMID 33961781]; PYCR1 (BioGRID) [PMID 33961781]; RFPL4B (BioGRID) [PMID 33961781]; RIMS3 (BioGRID) [PMID 33961781]; RNASE13 (BioGRID) [PMID 33961781]; RNLS (IntAct) [PMID 30456273]; RPS27 (IntAct/BioGRID) [PMID 28514442, 33961781]; S1PR1 (IntAct/BioGRID) [PMID 28514442]; SAT2 (BioGRID) [PMID 33961781]; SCIN (BioGRID) [PMID 33961781]; SEC16B (IntAct/BioGRID) [PMID 28514442, 33961781]; SENP3 (BioGRID) [PMID 33961781]; SERTAD4 (IntAct/BioGRID) [PMID 26186194, 28514442, 33961781]; SFN (IntAct) [PMID 36931259]; SFTPA2 (BioGRID) [PMID 33961781].
POTEF interacts with SLAIN2 (BioGRID) [PMID 33961781]; SLC25A40 (BioGRID) [PMID 33961781]; SLFN11 (BioGRID) [PMID 33863777]; SNX16 (BioGRID) [PMID 33961781]; SPTLC3 (BioGRID) [PMID 33961781]; ST8SIA1 (IntAct/BioGRID) [PMID 26186194, 28514442, 33961781]; STRIP2 (BioGRID) [PMID 33961781]; SUN2 (IntAct/BioGRID) [PMID 28514442, 33961781]; TAF15 (BioGRID) [PMID 29884807]; TES (BioGRID) [PMID 28378594]; TFAP2A (IntAct) [PMID 24835590]; TFCP2 (BioGRID) [PMID 31501420]; THEMIS (IntAct/BioGRID) [PMID 28514442, 33961781]; TKT (IntAct/BioGRID) [PMID 28514442, 33961781]; TMCO3 (IntAct/BioGRID) [PMID 28514442, 33961781]; TMEM87A (BioGRID) [PMID 33961781]; TNIP1 (IntAct/BioGRID) [PMID 28514442, 33961781]; TOMM22 (BioGRID) [PMID 31536960]; TOMM5 (BioGRID) [PMID 31536960]; TRIB2 (IntAct/BioGRID) [PMID 28514442, 33961781]; TRIM25 (BioGRID) [PMID 29117863]; TRIM69 (IntAct/BioGRID) [PMID 28514442, 33961781]; TSHR (IntAct/BioGRID) [PMID 26186194, 28514442, 33961781]; TSPAN8 (BioGRID) [PMID 33961781]; TTI1 (BioGRID) [PMID 33961781].
POTEF interacts with TUBA1A (IntAct) [PMID 27291054]; TUBB (BioGRID) [PMID 33961781]; TUBB2B (BioGRID) [PMID 33961781]; TUBB3 (IntAct/BioGRID) [PMID 27291054, 33961781]; TUBB4B (BioGRID) [PMID 33961781]; TUBB8 (BioGRID) [PMID 33961781]; TWF2 (BioGRID) [PMID 33961781]; TYW5 (IntAct/BioGRID) [PMID 26186194, 28514442, 33961781]; UBE3A (IntAct) [PMID 29426014]; UCHL5 (BioGRID) [PMID 21800051]; UGT2B28 (BioGRID) [PMID 33961781]; UROD (IntAct/BioGRID) [PMID 26186194, 28514442, 33961781]; USH1G (IntAct/BioGRID) [PMID 28514442, 33961781]; VAPB (BioGRID) [PMID 26186194]; VDAC2 (BioGRID) [PMID 31536960]; VDAC3 (BioGRID) [PMID 31536960]; VIRMA (BioGRID) [PMID 29507755]; VSTM2A (BioGRID) [PMID 33961781]; WNT5A (IntAct/BioGRID) [PMID 28514442, 33961781]; WRAP53 (BioGRID) [PMID 33961781]; YAP1 (BioGRID) [PMID 31501420]; YWHAB (IntAct/BioGRID) [PMID 36931259]; YWHAE (IntAct/BioGRID) [PMID 36931259]; YWHAG (IntAct/BioGRID) [PMID 36931259]; YWHAH (IntAct/BioGRID) [PMID 36931259].
POTEF interacts with YWHAQ (IntAct/BioGRID) [PMID 36931259]; YWHAZ (BioGRID) [PMID 36931259]; ZNF346 (BioGRID) [PMID 33961781].